Organism: Homo sapiens
Source: DSigDB
Evidence: PubChem bioassay activity

Targets (2):
- EHMT2 (euchromatic histone lysine methyltransferase 2): Potency 11.2202 uM
- GAA (alpha glucosidase): Potency 35.4813 uM

Compound: alfuzosin
